# virus maturation

Organism: Danio rerio
Source: Gene Ontology annotations
Aspect: biological process
Evidence codes: IBA biological aspect of ancestor

The refolding and structural rearrangements of virion parts to transition from the intermediate virion to the more mature virion. Maturation usually involves proteolysis events and changes in the folding of the virion proteins. Can occur inside the host cell or after release.

Genes annotated directly (2):
- mvb12a (multivesicular body subunit 12A): involved in, IBA
- mvb12bb (multivesicular body subunit 12Bb): involved in, IBA

Identifier: GO:0019075
Synonyms: viral maturation
Parent terms: is a viral process; part of viral life cycle
